# response to organic cyclic compound (GO:0014070)

Organism: Rattus norvegicus
Source: miEAA, GO Annotations indirect mature

microRNAs (52):
- rno-let-7d-5p
- rno-miR-1-3p
- rno-miR-101a-3p
- rno-miR-103-3p
- rno-miR-107-3p
- rno-miR-124-3p
- rno-miR-125a-5p
- rno-miR-132-3p
- rno-miR-133a-3p
- rno-miR-133b-3p
- rno-miR-139-5p
- rno-miR-144-3p
- rno-miR-146a-5p
- rno-miR-15b-5p
- rno-miR-16-5p
- rno-miR-17-5p
- rno-miR-181a-5p
- rno-miR-19b-3p
- rno-miR-200a-3p
- rno-miR-203a-3p
- rno-miR-206-3p
- rno-miR-21-3p
- rno-miR-21-5p
- rno-miR-212-3p
- rno-miR-216a-5p
- rno-miR-221-3p
- rno-miR-221-5p
- rno-miR-222-3p
- rno-miR-26a-5p
- rno-miR-26b-5p
- rno-miR-27a-3p
- rno-miR-27a-5p
- rno-miR-27b-3p
- rno-miR-290
- rno-miR-29a-3p
- rno-miR-29b-3p
- rno-miR-30a-5p
- rno-miR-30b-5p
- rno-miR-30c-1-3p
- rno-miR-30c-5p
- rno-miR-320-3p
- rno-miR-322-5p
- rno-miR-338-3p
- rno-miR-34a-3p
- rno-miR-34a-5p
- rno-miR-351-5p
- rno-miR-378a-3p
- rno-miR-378a-5p
- rno-miR-503-5p
- rno-miR-664-3p
- rno-miR-98-5p
- rno-miR-9a-5p
